PMC8249407-41598 2021 92720 MOESM2 ESM.xlsx-Sheet4-Common Up-Regulated DEGs
Homo sapiens, Enrichr library Rummagene signatures

Study: PMC8249407
Set type: gene sets mined from supplementary tables of open-access papers
Resource: https://rummagene.com/

Labelled up (73):
- CEMIP (cell migration inducing hyaluronidase 1)
- COL1A1 (collagen type I alpha 1 chain)
- REG1B (regenerating family member 1 beta)
- FANCI (FA complementation group I)
- KRT6A (keratin 6A)
- PHLDA1 (pleckstrin homology like domain family A member 1)
- MMP3 (matrix metallopeptidase 3)
- FABP6 (fatty acid binding protein 6)
- SCD (stearoyl-CoA desaturase)
- SLCO4A1 (solute carrier organic anion transporter family member 4A1)
- SQLE (squalene epoxidase)
- CFB (complement factor B)
- KRT6C (keratin 6C)
- SPP1 (secreted phosphoprotein 1)
- AZGP1 (alpha-2-glycoprotein 1, zinc-binding)
- PPAT (phosphoribosyl pyrophosphate amidotransferase)
- TESC (tescalcin)
- BACE2 (beta-secretase 2)
- SOX9 (SRY-box transcription factor 9)
- FOXM1 (forkhead box M1)
- DTL (denticleless E3 ubiquitin protein ligase adapter)
- DUSP4 (dual specificity phosphatase 4)
- DLGAP5 (DLG associated protein 5)
- DPEP1 (dipeptidase 1)
- CTPS1 (CTP synthase 1)
- STC1 (stanniocalcin 1)
- PLAU (plasminogen activator, urokinase)
- CCNA2 (cyclin A2)
- KRT6B (keratin 6B)
- CEP55 (centrosomal protein 55)
- HILPDA (hypoxia inducible lipid droplet associated)
- CXCL1 (C-X-C motif chemokine ligand 1)
- NFE2L3 (NFE2 like bZIP transcription factor 3)
- CCNB1 (cyclin B1)
- PRC1 (protein regulator of cytokinesis 1)
- COL11A1 (collagen type XI alpha 1 chain)
- CDH3 (cadherin 3)
- TPX2 (TPX2 microtubule nucleation factor)
- FAP (fibroblast activation protein alpha)
- THBS2 (thrombospondin 2)
- SRPX2 (sushi repeat containing protein X-linked 2)
- SULF1 (sulfatase 1)
- TRIP13 (thyroid hormone receptor interactor 13)
- CXCL3 (C-X-C motif chemokine ligand 3)
- CDK1 (cyclin dependent kinase 1)
- DDIT4 (DNA damage inducible transcript 4)
- SERPINB5 (serpin family B member 5)
- MORC4 (MORC family CW-type zinc finger 4)
- ATAD2 (ATPase family AAA domain containing 2)
- ANXA3 (annexin A3)
- MMP7 (matrix metallopeptidase 7)
- MTHFD2 (methylenetetrahydrofolate dehydrogenase (NADP+ dependent) 2, methenyltetrahydrofolate cyclohydrolase)
- TGFBI (transforming growth factor beta induced)
- SHMT2 (serine hydroxymethyltransferase 2)
- AURKA (aurora kinase A)
- GDF15 (growth differentiation factor 15)
- CSE1L (chromosome segregation 1 like)
- SLC7A5 (solute carrier family 7 member 5)
- PSAT1 (phosphoserine aminotransferase 1)
- TIMP1 (TIMP metallopeptidase inhibitor 1)
- CXCL2 (C-X-C motif chemokine ligand 2)
- RFC3 (replication factor C subunit 3)
- VSNL1 (visinin like 1)
- NEBL (nebulette)
- TEAD4 (TEA domain transcription factor 4)
- REG1A (regenerating family member 1 alpha)
- MAD2L1 (mitotic arrest deficient 2 like 1)
- S100A11 (S100 calcium binding protein A11)
- MET (MET proto-oncogene, receptor tyrosine kinase)
- CDC25B (cell division cycle 25B)
- MMP12 (matrix metallopeptidase 12)
- NME1 (NME/NM23 nucleoside diphosphate kinase 1)
- MMP1 (matrix metallopeptidase 1)
